Viral Messenger RNA Synthesis
Homo sapiens, miEAA, miRPathDB Reactome mature

microRNAs (17):
hsa-miR-125b-5p, hsa-miR-3161, hsa-miR-376a-2-5p, hsa-let-7b-5p, hsa-miR-6508-5p, hsa-miR-652-3p, hsa-miR-8067, hsa-miR-423-3p, hsa-miR-324-5p, hsa-miR-15b-5p, hsa-miR-3935, hsa-miR-615-3p, hsa-miR-1180-3p, hsa-miR-4312, hsa-miR-5007-5p, hsa-miR-4475, hsa-miR-635
